# positive regulation of microglial cell migration

Organism: Canis lupus familiaris
Source: Gene Ontology annotations
Aspect: biological process
Evidence codes: IEA electronic annotation

Any process that activates or increases the frequency, rate or extent of microglial cell migration.

Genes annotated directly (2):
- CSF1 (colony stimulating factor 1): involved in, IEA
- TREM2 (triggering receptor expressed on myeloid cells 2): involved in, IEA

Identifier: GO:1904141
Synonyms: up regulation of microglial cell migration; up-regulation of microglial cell migration; upregulation of microglial cell migration
Parent terms: is a positive regulation of glial cell migration; is a regulation of microglial cell migration; is a positive regulation of macrophage migration
Regulates: positively regulates microglial cell migration
